# B cell, Bladder

Organism: Mus musculus
Source: CellMarker 2.0
Tissue: Bladder
Condition: normal

Marker genes (2):
- Mzb1 (marginal zone B and B1 cell-specific protein 1): experiment (PMID 32366865)
- Ctla4 (cytotoxic T-lymphocyte-associated protein 4): experiment (PMID 32366865)

Cell Ontology: CL:0000236
Papers: Single cell and tissue-transcriptomic analysis of murine bladders reveals age- and TNFα–dependent but microbiota-independent tertiary lymphoid tissue formation. Mucosal immunology 2020 (PMID 32366865)
